microRNA set: G protein-coupled adenosine receptor signaling pathway (GO:0001973)
Species: Mus musculus
Database: miEAA, GO Annotations indirect mature

microRNAs (29):
- mmu-let-7b-5p
- mmu-miR-105
- mmu-miR-1192
- mmu-miR-124-3p
- mmu-miR-129-1-3p
- mmu-miR-129-2-3p
- mmu-miR-136-5p
- mmu-miR-150-5p
- mmu-miR-15a-5p
- mmu-miR-1896
- mmu-miR-291a-3p
- mmu-miR-294-3p
- mmu-miR-295-3p
- mmu-miR-297a-5p
- mmu-miR-302a-3p
- mmu-miR-302b-3p
- mmu-miR-302d-3p
- mmu-miR-3064-5p
- mmu-miR-3085-3p
- mmu-miR-30e-5p
- mmu-miR-320-3p
- mmu-miR-324-3p
- mmu-miR-340-5p
- mmu-miR-34b-5p
- mmu-miR-495-3p
- mmu-miR-5127
- mmu-miR-532-3p
- mmu-miR-743a-3p
- mmu-miR-743b-3p
